Double Negative Thymocyte 4 - Thoracic Thymus
Homo sapiens, Enrichr library HuBMAP ASCTplusB augmented 2022

Set type: marker genes of a cell type
Resource: https://hubmapconsortium.github.io/ccf-asct-reporter/

Genes (110):
TFDP2, ITM2A, MZB1, TRBV7-6, CD247, ZAP70, TRBV6-7, CDK1, MME, TRBV6-5, LCK, TRBV6-2, ELAVL4, DLGAP5, CD1E, TRBV3-1, THEMIS, ARL5C, TRBV7-3, CCD3E, PAFAH2, CD1B, SLC7A3, TRBV5-4, MAL,
CAMK4, PRKCH, TRBV5-5, CDCA8, GRAP2, HEMGN, TRBV7-2, TRBV12-4, LCP2, RHPN1, EXO1, ICOS, RP11-294C11.5, ITK, CD1A, FYB1, TERT, CD3E, TRDC, CALN1, TRBV9, UBASH3A, SATB1, DNTT, TRBV5-1,
HJURP, RP11-404O13.4, CCR9, TSHR, CDC25C, SLIT1, GATA3, PLCH1, CPVL, LZTFL1, CD7, PTCCRA, AOX3P, STK32B, TRBC1, CHRNA3, PRKCQ, IPCEF1, CIB2, MYB, E2F2, CD300A, TOX, TRBV6-4, GNA15,
NLGN4X, DSCC1, SBK1, HRH2, TRAT1, ABTB3, CD3G, TRAV22, TRBV7-4, NUSAP1, MNS1, CKAP2L, TRBV6-6, FBXO43, RAG1, LRRN1, LEF1, PTCRA, SH2D1A, CD3D, AOX2P, TCF7, TRBV30, GFI1, NEIL3,
TRBV2, ARPP21, BCL11B, RAG2, MND1, TRAV18, TRBV12-5, AIF1, TRBV20-1, CEP128
